Organism: Homo sapiens
Source: HGNC gene groups

Members (1):
- FAAP20 (FA core complex associated protein 20)

Gene group: Zinc fingers UBZ2 CCHC-type
The UBZ domain adopts a classical C2H2 zinc-finger structure characterized by a β-β-α fold; there are 4 different types of UBZ zinc finger with this group representing the CCHC-type zinc finger found in FAAP20. References: PMID:25799058.
Identifier: HGNC group 3393
Parent terms: subgroup of Ubiquitin-binding zinc fingers
